Gene set: USP32
Species: Homo sapiens
Database: Harmonizome dataset Pathway Commons Protein-Protein Interactions
Description: ubiquitin specific peptidase 32.  (NCBI Entrez Gene Database, 84669)
Link: http://www.ncbi.nlm.nih.gov/gene/84669
Set type: interacting protein
Association: protein-protein associations from low-throughput or high-throughput protein-protein interaction data
Measurement: association by data aggregation

Genes (33):
- KRT8 (keratin 8)
- MRPL39 (mitochondrial ribosomal protein L39)
- KRT19 (keratin 19)
- ZDHHC17 (zDHHC palmitoyltransferase 17)
- OTUB2 (OTU deubiquitinase, ubiquitin aldehyde binding 2)
- FARSA (phenylalanyl-tRNA synthetase subunit alpha)
- HIGD1A (HIG1 hypoxia inducible domain family member 1A)
- USP6 (ubiquitin specific peptidase 6)
- RBCK1 (RANBP2-type and C3HC4-type zinc finger containing 1)
- CDK1 (cyclin dependent kinase 1)
- TGM3 (transglutaminase 3)
- UBC (ubiquitin C)
- ERP44 (endoplasmic reticulum protein 44)
- SEH1L (SEH1 like nucleoporin)
- RNF144A (ring finger protein 144A)
- KRT77 (keratin 77)
- USP5 (ubiquitin specific peptidase 5)
- USP4 (ubiquitin specific peptidase 4)
- TRIM74 (tripartite motif containing 74)
- RNH1 (ribonuclease/angiogenin inhibitor 1)
- TRIM46 (tripartite motif containing 46)
- TRIP13 (thyroid hormone receptor interactor 13)
- LRRC47 (leucine rich repeat containing 47)
- SMC1A (structural maintenance of chromosomes 1A)
- CAND1 (cullin associated and neddylation dissociated 1)
- KRT18 (keratin 18)
- CUL3 (cullin 3)
- TUBA1A (tubulin alpha 1a)
- CYLD (CYLD lysine 63 deubiquitinase)
- YWHAB (tyrosine 3-monooxygenase/tryptophan 5-monooxygenase activation protein beta)
- ABCD3 (ATP binding cassette subfamily D member 3)
- UBXN1 (UBX domain protein 1)
- VPS35 (VPS35 retromer complex component)
